Organism: Rattus norvegicus
Source: Rat Genome Database disease ontology annotations
Evidence codes: ISO sequence orthology

Genes annotated directly (2):
- Nt5e (5' nucleotidase, ecto): ISO from CTD; ISO from OMIM; ISO from ClinVar PMID:21288095
- Tnfrsf11b (TNF receptor superfamily member 11B): ISO PMID:22386825

Further genes annotated to more specific terms (13):
- Ager (advanced glycosylation end product-specific receptor)
- Agt (angiotensinogen)
- Enpp1 (ectonucleotide pyrophosphatase/phosphodiesterase 1)
- Trappc12 (trafficking protein particle complex subunit 12)
- Grp (gastrin releasing peptide)
- Runx2 (RUNX family transcription factor 2)
- Sod1 (superoxide dismutase 1)
- Atp5f1d (ATP synthase F1 subunit delta)
- Gsn (gelsolin)
- Slc20a2 (solute carrier family 20 member 2)
- Sod2 (superoxide dismutase 2)
- Phactr1 (phosphatase and actin regulator 1)
- Vkorc1 (vitamin K epoxide reductase complex, subunit 1)

Disease: hereditary arterial and articular multiple calcification syndrome
A syndrome characterized by adult onset of calcification of arteries in the lower extremities and of the hand and foot capsule joints that has material basis in homozygous or compound heterozygous mutation in the NT5E gene on chromosome 6q14.3.
Identifier: DOID:0111582
Synonyms: ACDC; arterial calcification and distal joint calcification; arterial calcification due to CD73 deficiency; arterial calcification due to deficiency of CD73; calcification of joints and arteries; CALJA
Parent terms: is a autosomal recessive disease; is a vascular disease; is a calcinosis; is a syndrome; is a arthropathy
Child terms with annotated genes: Aortic Calcification (11); Coronary Artery Calcification (3)
